Organism: Bos taurus
Source: Gene Ontology annotations
Aspect: molecular function
Evidence codes: IBA biological aspect of ancestor; IEA electronic annotation; ISS sequence or structural similarity

Genes annotated directly (4):
- FUT4 (fucosyltransferase 4): enables, IEA; IBA; ISS
- FUT6 (fucosyltransferase 6): enables, IEA; IBA; ISS
- FUT7 (fucosyltransferase 7): enables, ISS; IBA
- FUT9 (fucosyltransferase 9): enables, IEA; IBA; ISS

GO term: 4-galactosyl-N-acetylglucosaminide 3-alpha-L-fucosyltransferase activity
Catalysis of the reaction: GDP-beta-L-fucose + beta-D-galactosyl-(1,4)-N-acetyl-D-glucosaminyl-R = GDP + 1,4-beta-D-galactosyl-(1,4)-[alpha-L-fucosyl-(1,3)]-N-acetyl-D-glucosaminyl-R.
Identifier: GO:0017083
Synonyms: galactoside 3-L-fucosyltransferase activity
Parent terms: is a alpha-(1->3)-fucosyltransferase activity
